Primary somatosensory area, trunk, layer 6a
Mus musculus (genes given as human orthologs), Harmonizome dataset Allen Brain Atlas Adult Mouse Brain Tissue Gene Expression Profiles

Set type: tissue
Association: gene-tissue associations by differential expression of gene across tissues
Measurement: gene expression by in situ hybridization

High expression (374):
GASK1B, INIP, DUSP3, SCN1B, OR13C8, MSH5, CLRN1, PFKP, SNAP25, ATP2B2, IQGAP3, IL17RA, RFTN2, C8G, LPCAT4, WDR5, ADAM18, OIP5, KIF20A, ANKRD22, MYL4, DCBLD2, SLC24A2, GPA33, AMDHD1,
PTPN2, C1R, CPLANE2, ITGB3, ANTXRL, DYNC2I1, ZNF382, MAD2L2, LRP1, BHLHE40, GPI, FAM20A, NEK6, CCDC121, KRT80, QTMAN, PLD4, OR10J5, CDH12, TESMIN, ZYG11A, NCF2, CECR2, RNF8, NDFIP2,
PIGW, PIP4K2A, LY6E, GABRG2, HIPK4, TNFSF18, HAAO, PAMR1, MLLT3, LZIC, CHMP7, PRICKLE1, LPAR5, TMEM116, ACTR1B, MSRB1, GNL1, OCSTAMP, CAMK1G, POLI, LRATD2, OR1S1, NUDT3, HPGD, MAPK10,
SETD3, PLCL2, SORCS1, DHX16, ABHD15, CLK3, E2F8, CYFIP2, PCDHB4, CBX6, FLVCR1, RIMBP2, PPM1L, EIF4EBP1, TNPO2, IGFBP4, DPPA2, DKKL1, CRYGS, MRPS16, SPATA31F1, HAS2, OR2C1, PGK2, PIN4,
TAS2R13, CACNB4, PIP5K1C, TRIM65, ADNP2, ABCD2, GPR34, H1-6, PPIF, APOL6, LOC101928761, ZMIZ2, IFT70B, MRPL48, ZNF260, PLEKHA4, NTN4, HGF, LIN7B, KCNK6, CEP15, CDPF1, ALDH3A2, DCAF6, LAMTOR1,
KALRN, OR2B11, BRSK2, TAGAP, SUN1, LIMCH1, USP51, HSD17B4, LOC100129924, FLT3LG, CCL13, CD34, TCHHL1, IGSF9B, GRK6, MNX1, UNC50, AFAP1L1, SATB2, KCNQ5, RPAP3, WNT10A, RGR, MGAM, PTK2,
GATD1, SMAP1, FOXA3, NETO2, MRGPRX4, TREM1, PDE6B, HOXD12, TERB1, SLC60A1, NRXN1, TRAPPC6A, ADAM33, NSD1, KLHL28, ZKSCAN2, C11orf68, PPP6R1, COQ9, ERCC1, FHOD3, INTS15, CHN1, IBSP, POLR2G,
USP44, DENND5B, R3HDM2, TRIM54, G2E3, CLDN19, GFRA2, SLC22A16, TBC1D30, CREBBP, OR10W1, ATP1A1, PCNX2, TMEM71, C7orf25, IER5, PNLIPRP2, ATG4C, KCNH7, ARCN1, KCNT2, CCDC166, MTFR1L, MELK, SCGB1A1,
ST6GALNAC6, LARP4B, TUSC2, NME4, CYB5R4, CLEC16A, PPME1, PPID, DIRAS2, ENC1, SATB1, IFT20, DCAF5, PDCD10, UXS1, DHPS, SLC39A2, BMERB1, EPHX4, STRBP, DDX19A, KRAS, SACK1C, R3HDML, ZFAT,
MMP17, KLF10, CCDC154, RETREG2, SDHC, CDKL5, AMN1, SULF2, PAK5, ARC, GEMIN6, OR9Q1, STAMBP, DIAPH3, TMPRSS11E, PYROXD2, GABRG3, UBE2B, TAS2R31, SLC6A19, IFIT2, HS3ST2, EID2, PTPN21, HOXD13,
OBP2B, EPHB6, ELP4, CERS1, ETV5, GPR176, PHF24, POMGNT1, SPRED2, NRN1, ZFP90, KLF9, MYO18A, ZNF281, RHOBTB2, IL36B, TRIM32, CEND1, SMC1B, BROX, SNX25, CASZ1, TREML2, WEE1, MAN1C1,
BTBD8, MSC, MIMS2, POLG, CALHM2, CLSTN2, TBR1, NSL1, NUDT17, DCTN2, PDZD7, PIGG, NPNT, MMGT1, CHRM3, PGS1, ELL2, B3GALT2, PPFIA3, VIPR1, NCEH1, SFRP5, MROH9, DHRS7C, MOS,
DLG5, ABCB7, GIT1, RAB1A, C1S, ADRB1, SSTR4, OSMR, GXYLT2, UBE2E1, WDR45B, RAP1GDS1, MYLK3, FBXL8, WASHC5, PHYHIPL, PSME4, MIB1, CCAR2, BRINP3, GPATCH8, LOC100132146, PTPN20, MND1, ZPBP,
TANC2, IL17A, RAB17, SEC13, SEH1L, RAB6B, KIFAP3, DHH, ACOT9, TBP, SLC37A2, CDC25B, PIN1, CD207, FMR1, PKM, BCL2L14, NOC4L, ZSCAN5B, PRRC1, EGR1, CATSPERZ, SAP30BP, BANP, IRF5,
RB1, GK, IL31RA, TMEM178A, ZBED3, TICAM2, AICDA, ARL4D, STEEP1, CCL21, ORMDL2, FLRT1, TTC23, BRINP1, PMS2, LGALSL, LDLRAD4, RNASEK, FAM8A1, BOLA1, TMEM44, CTNNA2, TSPAN5, CDC26

Low expression (492):
CBLIF, SLC45A2, HDAC10, DNASE2, PTS, BLOC1S4, TIMP3, ELMO3, SLC25A24, BTBD16, TMUB1, DNAJC5G, TTLL3, MUSTN1, ZNF618, NDNF, CRYBG3, POLD2, FOXF1, TMEM171, ZNF518A, MMP9, OR10A2, NR1H3, CD69,
AMDHD2, CHAD, EFL1, USP18, COL5A2, LGALS9B, FIGNL1, LILRB3, CHIA, IPO13, SLC9B1, GPC6, ART4, C1orf53, VSTM4, TAS2R1, CYP2E1, BMP5, MLC1, HOXB13, EDDM3B, GLUD1, CST3, MAGEB1, IQCF1,
CLU, P2RY10, WDR25, AQP4, TAS2R7, ATF3, RINL, TAS2R42, MAP3K21, PCDHB1, PTRHD1, AKR1D1, MLANA, SMOC1, DNAH7, IRF1, HOPX, PAG1, BEX3, FXYD3, MEP1B, NUBPL, AQP7, BPIFA1, NOTCH2,
CD200R1, FAAP20, CCDC106, GPR62, SPATA13, CD177, MYCBPAP, PEG10, EXOSC1, NOC3L, DDX3X, CFAP418, ABHD5, EMG1, ZNF598, RC3H1, GUCY2D, TEK, VANGL2, RFTN1, KICS2, NECAB2, CACNB2, LHFPL3, SLC22A12,
LOC101929327, CCL11, SNED1, LRRC72, OR4C3, ECI1, N4BP2, SLC13A3, RTEL1, ELMO1, APOE, SELENOV, ARHGAP17, AP5B1, CAV1, NPR1, CAMK2D, FOLR2, NR2F2, TFPI, TAFA4, DPY19L2, PALB2, SYN3, PDE6D,
PBLD, VPS35L, LHX5, HLA-DQA1, ADAM28, VSIG1, SLC6A11, LIMD1, HSD17B2, CD44, DNAJC19, TMEM181, SUV39H2, BCAR1, AXIN1, AK4, ALDH9A1, PCSK6, C5orf63, DSP, TNN, UNG, CD300LG, SPARC, MUC20,
ENOX2, EDEM1, GJA1, GLIS1, DLK1, TAS2R46, CCDC177, SCARB1, SMARCA2, ITGB6, OIT3, KCTD19, SLAMF7, C1QL2, ZNF267, MYLK, PLCD1, DPP6, RBP1, ISG15, PPP1R27, OR4M1, E2F4, P2RY13, CALB2,
BGN, SLC39A12, MYC, SLAMF9, TSPEAR, SULT1C3, UBL5, GFRA1, VAMP3, RBM47, CD5L, FCGRT, EPCIP, ISOC1, TAPBP, ZNF780A, IKZF1, LARP7, NLRC3, CXCL12, GHR, SERPINA9, PATZ1, PRUNE2, DPPA4,
DBI, MOSPD1, FHL1, COL9A1, HAT1, ADHFE1, IRAK1, POLK, RBM34, KRT26, ERCC4, RRAGA, FMN1, QKI, MAOB, SALL3, SPINT2, SNX20, TBCD, NELL1, FAM217A, ATP11A, PLD2, STAB1, TMCC3,
PDPN, ATP1A2, RASSF2, GABARAP, TMEM117, CMBL, ARMH3, HTR2C, SMPD2, ANKRD65, CLN3, WDR6, TMEM234, YTHDF2, CNN3, PELO, GMPS, ACCS, SLITRK6, SEBOX, MGP, NAGLU, TEX55, ANGPT1, B3GNT8,
STEAP4, DNAJC1, NUDT11, GLRA3, MAPK3, TXNIP, CACNG5, GRB10, ZNF420, ZSWIM3, FREM2, CCR3, TGFB3, GAL, SPEM2, CUL4B, GPN3, VPREB3, SHH, CCL1, MASP2, FOXA1, TUBE1, NRP2, CDC42EP5,
SNX22, BAIAP3, FBXL21P, IFT172, RPS12, CASKIN2, LATS1, GEMIN4, KCND3, CYB561D2, BRD8, COLEC12, SLC2A4, PLXDC2, GLB1L3, TRAF5, CIMAP1C, PPP1R13B, ZNF208, OGFOD3, GADD45G, FTH1, VAV1, DDX3Y, EXO5,
DCPH1, TTN, SEZ6L2, METTL21A, CEP295NL, EZR, KCTD4, NR2E3, SLC6A16, MS4A3, VAT1L, ADCY5, PRLHR, MICU2, IGSF1, IGF2, BICC1, HOXA4, CLHC1, SLC8B1, STEAP1, GPR171, RLBP1, NGB, CPN1,
PLCH1, CMTM8, RADIL, TMEM176A, FAM117A, MED8, SSC4D, ZBTB49, PDCD1LG2, C12orf56, LOC730159, SNTA1, TNIP3, COL9A3, PDK4, IZUMO3, SCAND1, HMGCS2, ZCCHC4, ERP27, COLEC10, NFE2L2, ABCA12, CLDN22, MT-ND3,
LEO1, ATP11C, POU4F1, SAMD14, SEPHS1, CST7, GBP6, NPBWR1, SGPP1, ADCY7, CHEK2, PLA2G4A, FASTKD5, IL17RB, BPIFA3, WFDC5, CTF1, PRDX6, PPIH, CRABP2, SPDL1, ENTPD2, PLIN2, SRPRA, ABCG2,
PAX9, HAP1, PLXNB2, FAM169A, OR2V2, SON, GFAP, PANX3, ATG7, DLX1, KCNK13, ZNG1A, CBLN3, TRIM24, LYZ, EIF3F, LCTL, LRRC27, C5orf46, GATA2, CLDN4, TCEA3, IL10RA, SLC4A4, TRMT11,
IL5RA, EGFLAM, YWHAQ, SLC6A4, DNAI7, PRDM6, DBP, CDS2, IRF7, CACFD1, SLC25A31, ZMPSTE24, NTS, LXN, MACROD1, CA13, CFH, DIPK1C, CHFR, NCR1, ADGRG7, CAPSL, NHSL1, DACH1, OTOF,
TLR2, GNG7, WDR55, CLDND2, C4orf51, PROKR2, ALDH4A1, WFDC1, GPR37, OAZ2, TMEM247, RPN2, HGH1, CYP1B1, ACTL9, VIM, EMC9, CEP120, CARHSP1, GALM, ZNF558, MICALL2, UAP1L1, TSC22D1, EBPL,
CACHD1, TMPRSS11A, FGD5, BBS2, CNN1, CD96, UBALD1, C1orf198, SYCP2, TMLHE, BCL2A1, EFHD1, FADS1, SLC16A4, CTNNA3, ODAD1, AGFG2, GHDC, TULP4, ARHGEF40, CMC2, KLHL34, ANO6, POLE2, TLR1,
DAAM2, CIMIP4, LILRB4, SMCO2, XCL1, BCHE, HCK, COL6A6, MDK, PLK1, ZCCHC12, LRIG1, GLRA1, SLC41A3, IGSF10, FAM216B, HSD3B7
